# rno-miR-3556b

Organism: Rattus norvegicus
Source: miRDB v6.0
Method: targets predicted by MirTarget, scored from 50 to 100; a score above 80 is most likely real

Predicted targets, score 80 to 90 (1):
Map3k7
